Organism: Bos taurus
Source: Gene Ontology annotations
Aspect: cellular component
Evidence codes: IBA biological aspect of ancestor; IEA electronic annotation

Genes annotated directly (3):
- SMCHD1 (structural maintenance of chromosomes flexible hinge domain containing 1): is active in, IBA | located in, IEA
- MACROH2A1 (macroH2A.1 histone): located in, IEA
- LRIF1 (ligand dependent nuclear receptor interacting factor 1): located in, IEA

GO term: Barr body
A structure found in a female mammalian cell containing an unpaired X chromosome that has become densely heterochromatic, silenced and localized at the nuclear periphery.
Identifier: GO:0001740
Parent terms: is a nuclear chromosome; is a X chromosome
